coenzyme A catabolic process
Xenopus laevis, Gene Ontology annotations

The chemical reactions and pathways resulting in the breakdown of coenzyme A, 3'-phosphoadenosine-(5')diphospho(4')pantatheine, an acyl carrier in many acylation and acyl-transfer reactions in which the intermediate is a thiol ester.

Identifier: GO:0015938
Synonyms: CoA catabolism; coenzyme A breakdown; coenzyme A catabolism; coenzyme A degradation
Parent terms: is a coenzyme A metabolic process; is a sulfur compound catabolic process; is a purine-containing compound catabolic process; is a nucleoside phosphate catabolic process
Aspect: biological process
Evidence codes: ISS sequence or structural similarity

Genes annotated directly (1):
- nudt19.L (nudix hydrolase 19 L homeolog): acts upstream of or within, ISS
